Organism: Homo sapiens
Source: Gene Ontology annotations
Aspect: biological process
Evidence codes: IEA electronic annotation

Genes annotated directly (1):
- ANKLE1 (ankyrin repeat and LEM domain containing 1): involved in, IEA

Further genes annotated to more specific terms (9):
- FLCN (folliculin)
- FNIP1 (folliculin interacting protein 1)
- HES1 (hes family bHLH transcription factor 1)
- HES5 (hes family bHLH transcription factor 5)
- NOTCH1 (notch receptor 1)
- NUDT21 (nudix hydrolase 21)
- PCID2 (PCI domain containing 2)
- ZBTB1 (zinc finger and BTB domain containing 1)
- ZNHIT1 (zinc finger HIT-type containing 1)

GO term: regulation of lymphoid progenitor cell differentiation
Any process that modulates the frequency, rate or extent of lymphoid progenitor cell differentiation.
Identifier: GO:1905456
Parent terms: is a regulation of hematopoietic progenitor cell differentiation
Regulates: regulates lymphoid progenitor cell differentiation
Child terms with annotated genes: negative regulation of lymphoid progenitor cell differentiation (4); positive regulation of lymphoid progenitor cell differentiation (3); regulation of pro-T cell differentiation (1); regulation of pro-B cell differentiation (6)
